Organism: Macaca mulatta
Source: Gene Ontology annotations
Aspect: biological process
Evidence codes: IBA biological aspect of ancestor; IEA electronic annotation

Genes annotated directly (4):
- NF2 (NF2, moesin-ezrin-radixin like (MERLIN) tumor suppressor): involved in, IBA
- RDX (radixin): involved in, IEA; IBA
- MSN (moesin): involved in, IEA; IBA
- EZR (ezrin): involved in, IEA; IBA

Further genes annotated to more specific terms (187):
PPP1R35, LOC713490, EML3, A0A1D5QK65, CUL3, C9H10orf90, FEZ1, CROCC, TCHP, STYXL1, EVI5L, CHMP4A, UBQLN2, PLK1, SENP6, KATNIP, LUZP1, MCIDAS, SNX7, RAB11A, UBAP2L, PLK2, CNTROB, RNF4, SAXO6,
POC1B, STX18, IQSEC2, TBC1D14, IL1RAP, PAN2, LRFN4, DRG1, ENTR1, CCSAP, ZMYND10, ARHGAP35, GRID2, LRRC4B, DYNLT2B, STAM, RNF5, RAB3GAP1, PIP4K2C, LRSAM1, DYNC1H1, CPAP, DYNC2LI1, CASKIN1, KCTD17,
ATM, SNX18, TBC1D12, SNX4, GDI2, CNOT2, GPSM2, CHMP3, RCC1, HERC1, RALB, MARCHF7, CDK10, PINK1, HNRNPU, RBX1, PRICKLE1, KAT2B, TM9SF1, CEP76, YAP1, MNS1, IFT20, MARK4, RABL3,
ATG3, CHMP4B, TAPT1, TSG101, TMEM39A, CBLN1, MTOR, SEC22B, RAB11FIP3, TMEM216, ATG2A, CHMP4C, ODAD3, MTMR3, USP33, FUZ, NPM1, CNOT1, SDCCAG8, NUMA1, ALMS1, DPCD, CEP97, SAXO1, SNX30,
MTM1, WIPI1, MAPK15, AKT1, SH3GLB1, LOC720054, SPTBN2, ODF2, NLGN1, SEPTIN7, C9orf72, CHMP7, STIL, IFT140, CCP110, CHMP5, TRIM32, PIP4K2B, KIF24, SASS6, SPICE1, MOAP1, TRAPPC12, PRKAA2, PRKAA1,
CAV3, FEZ2, SPAG5, PIP4K2A, RAB11B, CAPRIN1, CHMP1B, CEP128, TPR, CHMP6, NUP62, PTK2B, IGF2BP1, PDCD6IP, PRICKLE2, SDC4, ARHGEF9, TBC1D30, CNOT6, WDR44, USP10, ATG5, PIKFYVE, GSK3B, IFT88,
CHMP2A, KCTD10, MPHOSPH9, TRIM37, RAB3GAP2, CEP295, CEP120, RAB10, KAT2A, CCDC88A, VPS4B, CDKL5, PTPRS, SYNE1, CEP135, SEPTIN9, CNOT6L, LIMK2, CHEK2, RABEP2, CDK5RAP2, SMCR8, LRRK2, CERS5, CCDC15,
DCDC2, TESK1, A0A5F8A6J7, PHF23, CHMP2B, SDCBP, G3BP1, TBC1D7, PAN3, SCFD1, WDR45, ODF2L

GO term: regulation of organelle assembly
Any process that modulates the frequency, rate or extent of organelle assembly.
Identifier: GO:1902115
Parent terms: is a regulation of organelle organization; is a regulation of cellular component biogenesis
Regulates: regulates organelle assembly
Child terms with annotated genes: regulation of cytoplasmic mRNA processing body assembly (6); regulation of centriole replication (22); regulation of cytoplasmic stress granule assembly (8); regulation of spindle assembly (31); regulation of kinetochore assembly (3); regulation of postsynaptic specialization assembly (14); regulation of cilium assembly (66); negative regulation of organelle assembly (43); positive regulation of organelle assembly (71); regulation of extracellular exosome assembly (5); regulation of autophagosome assembly (39)
